GO term: regulation of G1/S transition of mitotic cell cycle
Species: Mus musculus
Database: Gene Ontology annotations
Description: Any signaling pathway that modulates the activity of a cell cycle cyclin-dependent protein kinase to modulate the switch from G1 phase to S phase of the mitotic cell cycle.
Identifier: GO:2000045
Parent terms: is a regulation of mitotic cell cycle phase transition; is a regulation of cell cycle G1/S phase transition
Regulates: regulates G1/S transition of mitotic cell cycle
Child terms with annotated genes: positive regulation of G1/S transition of mitotic cell cycle (48); negative regulation of G1/S transition of mitotic cell cycle (62)
Aspect: biological process
Evidence codes: IBA biological aspect of ancestor; IDA direct assay; IEA electronic annotation; IGI genetic interaction; IMP mutant phenotype; ISO sequence orthology; ISS sequence or structural similarity; NAS non-traceable author statement

Genes annotated directly (40):
- Hacd1 (3-hydroxyacyl-CoA dehydratase 1): acts upstream of or within, IMP (occurs in myoblast; regulates G1/S transition of mitotic cell cycle) PMID:22106411
- Tm4sf5 (transmembrane 4 superfamily member 5): involved in, ISO
- Ak1 (adenylate kinase 1): acts upstream of or within, IDA PMID:10557075
- Cdkn2a (cyclin dependent kinase inhibitor 2A): involved in, ISO; IEA
- Arid1a (AT-rich interaction domain 1A): involved in, NAS PMID:10778858
- Rb1 (RB transcriptional corepressor 1): acts upstream of, IGI with UniProtKB:Q01094 PMID:20224733
- Tjp3 (tight junction protein 3): acts upstream of or within, IGI with Ccnd1 (regulates G1/S transition of mitotic cell cycle) PMID:21411630
- Bcl7a (B cell CLL/lymphoma 7A): involved in, NAS PMID:10778858
- Smarce1 (SWI/SNF related BAF chromatin remodeling complex subunit E1): involved in, NAS PMID:10778858
- Smarcd3 (SWI/SNF related BAF chromatin remodeling complex subunit D3): involved in, NAS PMID:10778858
- Plk5 (polo like kinase 5): involved in, IMP PMID:20100802; IMP PMID:21245385; IBA; IEA; 1 more
- Smarcd2 (SWI/SNF related BAF chromatin remodeling complex subunit D2): involved in, NAS PMID:10778858
- Smarca4 (SWI/SNF related, matrix associated, actin dependent regulator of chromatin, subfamily a, member 4): involved in, NAS PMID:10778858
- Brd7 (bromodomain containing 7): involved in, NAS PMID:10778858
- Arid2 (AT-rich interaction domain 2): involved in, NAS PMID:10778858
- Pdpn (podoplanin): acts upstream of or within, IMP (regulates G1/S transition of mitotic cell cycle) PMID:16869965
- Actl6b (actin-like 6B): involved in, NAS PMID:10778858
- Men1 (multiple endocrine neoplasia 1): acts upstream of or within, IMP (occurs in fibroblast) PMID:16740708
- Dpf3 (double PHD fingers 3): involved in, NAS PMID:10778858
- Actl6a (actin-like 6A): involved in, NAS PMID:10778858
- Senp2 (SUMO/sentrin specific peptidase 2): acts upstream of or within, IMP PMID:19090619
- Actb (actin, beta): involved in, NAS PMID:10778858
- Smarcc2 (SWI/SNF related BAF chromatin remodeling complex subunit C2): involved in, NAS PMID:10778858
- Plk3 (polo like kinase 3): involved in, IEA
- Ecd (ecdysoneless cell cycle regulator): acts upstream of or within, IMP PMID:19640839
- Smarcd1 (SWI/SNF related BAF chromatin remodeling complex subunit D1): involved in, NAS PMID:10778858
- Cdkn1a (cyclin dependent kinase inhibitor 1A): involved in, IBA; IEA; ISO
- Ccnd1 (cyclin D1): acts upstream of or within, IGI with Tjp3 (regulates G1/S transition of mitotic cell cycle) PMID:21411630
- Phf10 (PHD finger protein 10): involved in, NAS PMID:10778858
- Bcl7c (B cell CLL/lymphoma 7C): involved in, NAS PMID:10778858
- Dpf1 (double PHD fingers 1): involved in, NAS PMID:10778858
- Bcl7b (B cell CLL/lymphoma 7B): involved in, NAS PMID:10778858
- Smarca2 (SWI/SNF related BAF chromatin remodeling complex subunit ATPase 2): involved in, NAS PMID:10778858
- Dpf2 (double PHD fingers 2): involved in, NAS PMID:10778858
- Tcf3 (transcription factor 3): involved in, ISO; ISS
- Bid (BH3 interacting domain death agonist): acts upstream of or within, IMP (regulates G1/S transition of mitotic cell cycle) PMID:15855651
- Pbrm1 (polybromo 1): involved in, NAS PMID:10778858
- AY074887 (cDNA sequence AY074887): acts upstream of or within, IDA (occurs in mesenchymal stem cell; occurs in primary palate mesenchyme) PMID:16963447
- Smarcc1 (SWI/SNF related BAF chromatin remodeling complex subunit C1): involved in, NAS PMID:10778858
- Smarcb1 (SWI/SNF related BAF chromatin remodeling complex subunit B1): involved in, NAS PMID:10778858

Genes annotated directly: acts upstream of, ISO (4):
- Id2 (inhibitor of DNA binding 2)
- Pkd1 (polycystin 1, transient receptor potential channel interacting)
- Klf11 (Kruppel-like transcription factor 11)
- E2f1 (E2F transcription factor 1)

Genes annotated directly: involved in, IEA; ISO (9):
Ccnh, Cdk7, Cdkn1b, Cdkn2c, Cdkn2d, Ino80, Mnat1, Ppp2ca, Ptpn6

Genes annotated directly: involved in, IBA (4):
- Cdkn2b (cyclin dependent kinase inhibitor 2B)
- Psme3 (proteaseome (prosome, macropain) activator subunit 3 (PA28 gamma, Ki))
- Psme1 (proteasome (prosome, macropain) activator subunit 1 (PA28 alpha))
- Psme2 (proteasome (prosome, macropain) activator subunit 2 (PA28 beta))

Genes annotated directly: involved in, ISS; IEA; ISO (4):
Kif14, Appl1, Ambra1, Appl2

Complexes and other annotated entities (31):
- Brain-specific SWI/SNF ATP-dependent chromatin remodeling complex, ARID1A-SMARCA2 variant: involved in, NAS PMID:10778858
- Brain-specific SWI/SNF ATP-dependent chromatin remodeling complex, ARID1A-SMARCA4 variant: involved in, NAS PMID:10778858
- Brain-specific SWI/SNF ATP-dependent chromatin remodeling complex, ARID1B-SMARCA2 variant: involved in, NAS PMID:10778858
- Brain-specific SWI/SNF ATP-dependent chromatin remodeling complex, ARID1B-SMARCA4 variant: involved in, NAS PMID:10778858
- Embryonic stem cell-specific SWI/SNF ATP-dependent chromatin remodeling complex: involved in, NAS PMID:10778858
- Muscle cell-specific SWI/SNF ATP-dependent chromatin remodeling complex, ACTL6A-ARID1A-SMARCA2 variant: involved in, NAS PMID:10778858
- Muscle cell-specific SWI/SNF ATP-dependent chromatin remodeling complex, ACTL6A-ARID1A-SMARCA4 variant: involved in, NAS PMID:10778858
- Muscle cell-specific SWI/SNF ATP-dependent chromatin remodeling complex, ACTL6A-ARID1B-SMARCA2 variant: involved in, NAS PMID:10778858
- Muscle cell-specific SWI/SNF ATP-dependent chromatin remodeling complex, ACTL6A-ARID1B-SMARCA4 variant: involved in, NAS PMID:10778858
- Muscle cell-specific SWI/SNF ATP-dependent chromatin remodeling complex, ACTL6B-ARID1A-SMARCA2 variant: involved in, NAS PMID:10778858
- Muscle cell-specific SWI/SNF ATP-dependent chromatin remodeling complex, ACTL6B-ARID1A-SMARCA4 variant: involved in, NAS PMID:10778858
- Muscle cell-specific SWI/SNF ATP-dependent chromatin remodeling complex, ACTL6B-ARID1B-SMARCA2 variant: involved in, NAS PMID:10778858
- Muscle cell-specific SWI/SNF ATP-dependent chromatin remodeling complex, ACTL6B-ARID1B-SMARCA4 variant: involved in, NAS PMID:10778858
- Neural progenitor-specific SWI/SNF ATP-dependent chromatin remodeling complex, ARID1A-SMARCA2 variant: involved in, NAS PMID:10778858
- Neural progenitor-specific SWI/SNF ATP-dependent chromatin remodeling complex, ARID1A-SMARCA4 variant: involved in, NAS PMID:10778858
- Neural progenitor-specific SWI/SNF ATP-dependent chromatin remodeling complex, ARID1B-SMARCA2 variant: involved in, NAS PMID:10778858
- Neural progenitor-specific SWI/SNF ATP-dependent chromatin remodeling complex, ARID1B-SMARCA4 variant: involved in, NAS PMID:10778858
- Neuron-specific SWI/SNF ATP-dependent chromatin remodeling complex, ARID1A-SMARCA2 variant: involved in, NAS PMID:10778858
- Neuron-specific SWI/SNF ATP-dependent chromatin remodeling complex, ARID1A-SMARCA4 variant: involved in, NAS PMID:10778858
- Neuron-specific SWI/SNF ATP-dependent chromatin remodeling complex, ARID1B-SMARCA2 variant: involved in, NAS PMID:10778858
- Neuron-specific SWI/SNF ATP-dependent chromatin remodeling complex, ARID1B-SMARCA4 variant: involved in, NAS PMID:10778858
- Polybromo-associated SWI/SNF ATP-dependent chromatin remodeling complex, ACTL6A variant: involved in, NAS PMID:10778858
- Polybromo-associated SWI/SNF ATP-dependent chromatin remodeling complex, ACTL6B variant: involved in, NAS PMID:10778858
- SWI/SNF ATP-dependent chromatin remodeling complex, ACTL6A-ARID1A-SMARCA2 variant: involved in, NAS PMID:10778858
- SWI/SNF ATP-dependent chromatin remodeling complex, ACTL6A-ARID1A-SMARCA4 variant: involved in, NAS PMID:10778858
- SWI/SNF ATP-dependent chromatin remodeling complex, ACTL6A-ARID1B-SMARCA2 variant: involved in, NAS PMID:10778858
- SWI/SNF ATP-dependent chromatin remodeling complex, ACTL6A-ARID1B-SMARCA4 variant: involved in, NAS PMID:10778858
- SWI/SNF ATP-dependent chromatin remodeling complex, ACTL6B-ARID1A-SMARCA2 variant: involved in, NAS PMID:10778858
- SWI/SNF ATP-dependent chromatin remodeling complex, ACTL6B-ARID1A-SMARCA4 variant: involved in, NAS PMID:10778858
- SWI/SNF ATP-dependent chromatin remodeling complex, ACTL6B-ARID1B-SMARCA2 variant: involved in, NAS PMID:10778858
- SWI/SNF ATP-dependent chromatin remodeling complex, ACTL6B-ARID1B-SMARCA4 variant: involved in, NAS PMID:10778858

Further genes annotated to more specific terms (101):
- Egfr (epidermal growth factor receptor)
- Ctdsp1 (CTD small phosphatase 1)
- Fbxo7 (F-box protein 7)
- Mir26a-1 (microRNA 26a-1)
- Rfwd3 (ring finger and WD repeat domain 3)
- Inhba (inhibin beta-A)
- Tert (telomerase reverse transcriptase)
- Kmt2e (lysine (K)-specific methyltransferase 2E)
- Rgcc (regulator of cell cycle)
- Apex1 (apurinic/apyrimidinic endonuclease 1)
- Dact1 (dishevelled-binding antagonist of beta-catenin 1)
- Gjc2 (gap junction protein, gamma 2)
- Ube2e2 (ubiquitin-conjugating enzyme E2E 2)
- Cdk2ap2 (cyclin dependent kinase 2 associated protein 2)
- Stox1 (storkhead box 1)
- Akt1 (Akt serine/threonine kinase 1)
- Fgf10 (fibroblast growth factor 10)
- Lsm11 (U7 snRNP-specific Sm-like protein LSM11)
- Ccl2 (C-C motif chemokine ligand 2)
- Apc (APC, WNT signaling pathway regulator)
- Wac (WW domain containing adaptor with coiled-coil)
- Ddr2 (discoidin domain receptor family, member 2)
- Triap1 (TP53 regulated inhibitor of apoptosis 1)
- Anxa1 (annexin A1)
- Acvr1 (activin A receptor, type 1)
- Mir26b (microRNA 26b)
- Larp7 (La ribonucleoprotein 7, transcriptional regulator)
- Pim1 (Pim1, proto-oncogene, serine/threonine kinase)
- E2f7 (E2F transcription factor 7)
- Cyp1a1 (cytochrome P450, family 1, subfamily a, polypeptide 1)
- Btn2a2 (butyrophilin, subfamily 2, member A2)
- Ccnd3 (cyclin D3)
- Eif4g1 (eukaryotic translation initiation factor 4, gamma 1)
- Prmt2 (protein arginine N-methyltransferase 2)
- Adamts1 (ADAM metallopeptidase with thrombospondin type 1 motif 1)
- Fam107a (family with sequence similarity 107, member A)
- Rps27l (ribosomal protein S27-like)
- Mir26a-2 (microRNA 26a-2)
- Kcna5 (potassium voltage-gated channel, shaker-related subfamily, member 5)
- Sde2 (SDE2 telomere maintenance homolog (S. pombe))
- Mdm2 (MDM2 proto-oncogene)
- Ddx3x (DEAD box helicase 3, X-linked)
- Pkd2 (polycystin 2, transient receptor potential cation channel)
- Trex1 (three prime repair exonuclease 1)
- Rbl1 (RB transcriptional corepressor like 1)
- Gigyf2 (GRB10 interacting GYF protein 2)
- Gpnmb (glycoprotein (transmembrane) nmb)
- Ankrd17 (ankyrin repeat domain 17)
- Cacnb4 (calcium channel, voltage-dependent, beta 4 subunit)
- Ccnd2 (cyclin D2)
- Tfdp1 (transcription factor Dp 1)
- Aif1 (allograft inflammatory factor 1)
- Adam17 (a disintegrin and metallopeptidase domain 17)
- Dgkz (diacylglycerol kinase zeta)
- Fbxo31 (F-box protein 31)
- Ccne1 (cyclin E1)
- Cpsf3 (cleavage and polyadenylation specificity factor 3)
- Cpap (centrosome assembly and centriole elongation protein)
- Rrm1 (ribonucleotide reductase M1)
- Dlg1 (discs large MAGUK scaffold protein 1)
- Stil (Scl/Tal1 interrupting locus)
- Rpa2 (replication protein A2)
- Dcun1d3 (defective in cullin neddylation 1 domain containing 3)
- Cdkn1c (cyclin dependent kinase inhibitor 1C)
- Ccne2 (cyclin E2)
- Rbl2 (RB transcriptional corepressor like 2)
- Plcb1 (phospholipase C, beta 1)
- Zfp655 (zinc finger protein 655)
- Plrg1 (pleiotropic regulator 1)
- Rdx (radixin)
- Prkdc (protein kinase, DNA activated, catalytic polypeptide)
- Ctdspl (CTD small phosphatase like)
- Sass6 (SAS-6 centriolar assembly protein)
- Pten (phosphatase and tensin homolog)
- Rptor (regulatory associated protein of MTOR, complex 1)
- Cdc73 (cell division cycle 73, Paf1/RNA polymerase II complex component)
- Ctdsp2 (CTD small phosphatase 2)
- Ezh2 (enhancer of zeste 2 polycomb repressive complex 2 subunit)
- Muc1 (mucin 1, transmembrane)
- Lsm10 (U7 snRNP-specific Sm-like protein LSM10)
- Kank2 (KN motif and ankyrin repeat domains 2)
- Trp53 (transformation related protein 53)
- Fhl1 (four and a half LIM domains 1)
- Mtbp (MDM2 binding protein)
- Mblac1 (metallo-beta-lactamase domain containing 1)
- Jade1 (jade family PHD finger 1)
- Haspin (histone H3 associated protein kinase)
- Dbf4 (DBF4 zinc finger)
- Rrm2 (ribonucleotide reductase M2)
- Mepce (methylphosphate capping enzyme)
- Cul4b (cullin 4B)
- Bcl2 (B cell leukemia/lymphoma 2)
- Zc3h12d (zinc finger CCCH type containing 12D)
- Myo16 (myosin XVI)
- Crlf3 (cytokine receptor-like factor 3)
- Anp32b (acidic nuclear phosphoprotein 32 family member B)
- Slfn1 (schlafen 1)
- Crebbp (CREB binding protein)
- Klf4 (Kruppel-like transcription factor 4 (gut))
- Cul4a (cullin 4A)
- Ppp2r3d (protein phosphatase 2 (formerly 2A), regulatory subunit B'', delta)
